Relations of Homo sapiens TERB1 in MSigDB transcription factor motif sets, through Pathway Commons

TERB1 has its expression controlled by FOXO4; SP1.